# CW9019

Organism: Homo sapiens
Source: Enrichr library DepMap WG CRISPR Screens Broad CellLines 2019
Set type: genes whose CRISPR knockout reduces the fitness of a cancer cell line
Resource: https://depmap.org/

Genes (453):
NCOA4, TRIO, ATP5MG, ZC3HC1, GET4, WWTR1, KNTC1, EIF2AK4, DNAJB6, TAF12, RAB7A, RRAGA, KIF15, TRAPPC2L, SCYL1, CTDNEP1, KXD1, TM9SF2, NPIPB5, DLG4, GSTM4, ANKRD54, ASF1B, SEMA7A, CBLN1,
HNRNPCL1, CEP152, GATAD2A, SET, CAMLG, CDH2, VAC14, MUS81, ACSL3, STK11, NXT1, ASNS, ZBTB7A, ASH1L, AMBRA1, ALG6, PAGR1, C17orf58, CYFIP1, PDCL, ABT1, MED23, ARF1, RPP25L, ITGAV,
OXA1L, CPAMD8, SOX11, KMT2B, BRIP1, BORCS5, MED24, ATP6V0D1, C16orf86, TM2D2, PDS5A, BCAR3, WDR83OS, MEX3A, ATN1, OGFR, GOLGA6L10, SLC38A12, ATP13A1, SERF2, DEPDC1, SUPT20H, LINC02875, NUFIP1, LAMTOR1,
SREK1, HNRNPF, ACD, PTAR1, NACC1, CRK, H2BC18, LURAP1, COIL, DIAPH3, UBE2C, USE1, IER3IP1, MGAT1, KCTD10, ZNF593, ZNF335, CHTOP, PROCA1, AIP, SMG8, TFAP4, SOX9, MAPKAP1, C19orf25,
ATP6V0E1, SEMA4C, RAB4A, NEK2, MXRA7, IPPK, KCTD2, MSL1, JUN, PI4KB, ARMC6, CCDC144NL, CAB39, KLHL12, CHD7, CBFB, SLC39A10, RPUSD2, LIMS1, BRD8, PGLS, ACTR5, PAX7, ELOVL1, TMEM167A,
TXNDC17, CMIP, LRWD1, PABIR1, GLRX3, H3-3B, RFK, LCE1E, POC1A, DHX29, RHBDF2, RPS27L, AP3B1, CTU1, ANKRD17, CPAP, WASHC5, KIF18B, GNPTAB, COQ5, CSHL1, MSL2, GAS2L2, DOT1L, CDK8,
GANAB, MEAF6, FZR1, RAB11A, INTS12, OGFOD1, AGO2, EEF1E1, DPPA2, OVGP1, USP1, PLA2G12A, PKNOX1, GGNBP2, BTBD3, PSAT1, KIF20A, ARPC2, PLEKHM1, DIDO1, SLX9, EXT2, MARK2, DPH2, PCNP,
RPL22L1, SP1, RCE1, TULP4, CASKIN2, VPS16, UBE2Z, STXBP1, TSC22D2, UBE2O, TAF6L, PIAS1, RAB10, FASN, LIN52, NEMF, H2BC15, AANAT, MED15, DLG5, KPNA2, KRTAP2-4, CCNC, AAAS, COX11,
NT5C, FOXO1, TMEM97, PTMA, CCP110, TIGD1, TIPARP, CCDC144A, TRIP13, SCAF4, ELMO2, WDR62, ACE, RUNX2, PTP4A1, KAT7, ACTR3, AHCYL1, CLCC1, RRAGC, APC, AFDN, VPS54, PLEKHN1, ITGB5,
PFAS, FOXL2, KMT2A, HSD11B1L, OR7G2, CCDC43, ZNF644, SOX10, IRF2, CDCA3, SLC2A1, ITGB1, PIK3CD, MAPRE1, RPL13A, HSPA8, STX4, PRKCSH, CEP55, TMEM69, FOSL1, WDR59, ACACA, DNAJC13, YTHDF2,
TWF1, HCRTR1, CYP4F11, LIMD2, HOMER3, PPIP5K2, UCHL5, USH1G, XYLT2, LRRC41, ARL8B, SLC25A28, GAB2, NUP58, TM7SF2, SHOC2, RPIA, TM2D1, ESPN, ZEB1, RRAS2, STT3A, KRTAP10-1, DERL2, KRT31,
ZFR, SMAGP, ARID3A, CEP135, PSMD9, NIPBL, RPS26, MEMO1, CLK2, PIGS, LIN54, PSG8, TM2D3, YWHAZ, SIK1, RIC8A, PEF1, PRAMEF5, MEN1, DOLPP1, ARID2, APRT, STT3B, OST4, FSAF1,
MFSD11, TADA2B, CSK, YIPF5, OR4N2, WASHC3, DNAJA1, RPL35A, QKI, BRD1, ZNF506, FNIP1, MAD2L1BP, IDH3A, ALDH18A1, BCAS3, CSH2, CYB561, PIK3R2, PGP, RBX1, KRTCAP2, KIAA2013, VPS52, TAF3,
RAB18, PAPOLA, KRAS, WIZ, IRS2, PXN, SP2, QRICH1, FLCN, MED25, COG7, PALB2, OR4M2, MARCHF5, BICDL2, PRR22, ATXN7L3, SSB, WDR48, MTMR3, SUDS3, RANBP9, NAGLU, SPNS1, ZFP36L1,
ATMIN, ILK, BRD2, SIX1, ZC3H10, SSR2, MIDEAS, FTMT, KIF2C, RAPGEF1, CDC50A, GPI, SLC38A2, PRAMEF17, METTL2B, STXBP3, RANBP3, KLF7, ALG8, ADAM11, GNAI2, UBE2G2, KCNJ4, TLCD1, USP17L5,
YAP1, GTF3C3, TRMT61A, TADA1, MDM2, SNAI2, HAP1, ICMT, MAEA, LARP4, HCFC1R1, VKORC1L1, OR51M1, TVP23C, DYRK1A, CDK12, TLK2, PFDN4, WASHC4, TRIM49C, GABPB1, MINDY2, EIF3J, MYF5, BRI3,
IPO5, PPM1D, SEPHS1, SPTSSA, VPS39, YWHAE, ADSS2, RHOA, H3-5, ZACN, CYB5B, PAXIP1, EAF1, SLC35B2, TMEM208, WDR83, OR4N4, RMND5A, PIGX, CCDC30, PIGB, PHF23, SLC35G6, DCAF4, TEAD3,
BTF3, CCND2, HEATR3, FLII, DHX38, BAZ1B, ARHGEF7, EXT1, SLC12A9, SOCS3, POLQ, C19orf67, CD2BP2, DDX19B, VCPIP1, POLR1G, SOS1, BHLHA15, TAF5L, COMMD3, CA5A, EMC6, ZNF629, TAF4, DNAJB1,
MAPK14, COG6, PSMF1
